# retinitis pigmentosa 78

Organism: Homo sapiens
Source: Rat Genome Database disease ontology annotations
Evidence codes: IAGP association of genotype and phenotype

A retinitis pigmentosa characterized by central visual disturbance, visual field defects, and nyctalopia that has material basis in homozygous or compound heterozygous mutation in the ARHGEF18 gene on chromosome 19p13.

Genes annotated directly (1):
- ARHGEF18 (Rho/Rac guanine nucleotide exchange factor 18): IAGP from ClinVar; IAGP from OMIM; IAGP from ClinVar PMID:25741868; 2 more

Identifier: DOID:0061113
Synonyms: RP78
Parent terms: is a autosomal recessive disease; is a retinitis pigmentosa
